hyper-IgM syndrome type 5
Homo sapiens, GenCC gene-disease validity submissions

Identifier: MONDO:0011971

Genes (1):
- UNG (uracil DNA glycosylase): moderate (autosomal recessive, Ambry Genetics); definitive (autosomal recessive, ClinGen) PMID:12214226 PMID:12401169; strong (autosomal recessive, Labcorp Genetics (formerly Invitae)) PMID:12958596 PMID:15494304; strong (autosomal recessive, PanelApp Australia) PMID:12958596; 1 more
